Organism: Homo sapiens
Source: miEAA, miRPathDB GO Molecular function mature

microRNAs (1):
hsa-miR-5007-3p

microRNA set: aspartic-type peptidase activity
